Structure: rhombomere ventricular layer
Species: Mus musculus
Database: Alliance of Genome Resources curated wild-type expression
Identifier: EMAPA:32823
Parent terms: is a hindbrain ventricular layer; is a future hindbrain ventricular layer; part of rhombomere lateral wall
Child terms with annotated genes: rhombomere 2 ventricular layer (1); rhombomere 4 ventricular layer (3); rhombomere 7 ventricular layer (3)
Aspect: anatomical structure

Genes expressed here (3):
- Lrrc4b (leucine rich repeat containing 4B): (TS17, RNA in situ) PMID:18848646
- Mab21l1 (mab-21-like 1): (TS17, RNA in situ) PMID:10349626
- Nnat (neuronatin): (TS17, RNA in situ) PMID:7556909

Further genes annotated to more specific terms (6):
Msx3, Isl1, Lmo1, Phox2b, Nkx6-1, Hoxb1
